# prostate smooth muscle, prostate

Organism: Homo sapiens
Source: Human Reference Atlas ASCT+B tables
Organ: prostate
References: doi:10.1002/path.5751

Gene markers (3):
ACTA2 ACTG2 DES

Located in: prostate gland smooth muscle
